Organism: Mus musculus
Source: Alliance of Genome Resources curated wild-type expression
Aspect: anatomical structure

Genes expressed here (9):
- Bmp4 (bone morphogenetic protein 4): (TS22, RNA in situ) PMID:7589793
- Tcf21 (transcription factor 21): (TS22, RNA in situ) PMID:9733105
- Six1 (sine oculis-related homeobox 1): (TS21, knock-in reporter) PMID:21968101; (TS23, knock-in reporter) PMID:21968101
- Hoxd13 (homeobox D13): (TS25, RNA in situ) PMID:1685889
- Inhba (inhibin beta-A): (TS21, RNA in situ) PMID:7821227
- Esr1 (estrogen receptor 1 (alpha)): (TS24, RNA in situ) PMID:10330493
- Gdnf (glial cell line derived neurotrophic factor): (TS23, RNA in situ) PMID:8808409; (TS22, RNA in situ) PMID:8808409
- Cd55b (CD55 molecule, decay accelerating factor for complement B): (TS23, RNA in situ) PMID:21267068
- Stra6 (stimulated by retinoic acid gene 6): (TS24, RNA in situ) PMID:9203140

Structure: rectum mesenchyme
Identifier: EMAPA:17897
Parent terms: is a hindgut mesenchyme; is a large intestine mesenchyme; part of rectum
